Gene set: Losartan
Species: Homo sapiens
Database: Harmonizome dataset DrugBank Drug Targets
Description: A biphenylyltetrazole where a 1,1'-biphenyl group is attached at the 5-position and has an additional trisubstituted imidazol-1-ylmethyl group at the 4'-position (Chemical Entities of Biological Interest Ontology, CHEBI_6541)
Link: http://www.drugbank.ca/drugs/DB00678
Set type: drug
Association: protein-drug associations by manual literature curation
Measurement: association by literature curation

Genes (16):
- ABCB1 (ATP binding cassette subfamily B member 1)
- AGTR1 (angiotensin II receptor type 1)
- ALB (albumin)
- CYP1A2 (cytochrome P450 family 1 subfamily A member 2)
- CYP2C19 (cytochrome P450 family 2 subfamily C member 19)
- CYP2C8 (cytochrome P450 family 2 subfamily C member 8)
- CYP2C9 (cytochrome P450 family 2 subfamily C member 9)
- CYP3A5 (cytochrome P450 family 3 subfamily A member 5)
- SLC22A12 (solute carrier family 22 member 12)
- SLC22A6 (solute carrier family 22 member 6)
- SLC2A9 (solute carrier family 2 member 9)
- UGT1A1 (UDP glucuronosyltransferase family 1 member A1)
- UGT1A10 (UDP glucuronosyltransferase family 1 member A10)
- UGT1A3 (UDP glucuronosyltransferase family 1 member A3)
- UGT2B17 (UDP glucuronosyltransferase family 2 member B17)
- UGT2B7 (UDP glucuronosyltransferase family 2 member B7)
